Myb-muvb transcriptional activation complex (MMC)
Drosophila melanogaster, FlyBase gene groups

Identifier: FBgg0001986
Parent terms: subgroup of Muvb complex groups (MUVB-C)

Members (6):
- Myb (Myb oncogene-like)
- mip120 (Myb-interacting protein 120)
- mip40 (Myb-interacting protein 40)
- Caf1-55 (Chromatin assembly factor 1, p55 subunit)
- lin-52 (lin-52)
- mip130 (Myb-interacting protein 130)
